Fusobacterium Infections
Rattus norvegicus, Rat Genome Database disease ontology annotations

Infections with bacteria of the genus FUSOBACTERIUM.

Identifier: DOID:9001724
Synonyms: Fusobacterium Infection; Fusobacterium infectious disease; Necrobacillosis; Sphaerophorus Infection; Sphaerophorus Infections
Parent terms: is a Fusobacteriaceae Infections
Evidence codes: ISO sequence orthology

Genes annotated directly (1):
- Mir21 (microRNA 21): severity, ISO PMID:27876571
